hemangioma
Saccharomyces cerevisiae S288C, Alliance of Genome Resources disease annotations

A cardiovascular organ benign neoplasm that has material basis in endothelial cells that line blood vessels and is characterized by increased number of normal or abnormal vessels filled with blood.

Identifier: DOID:255
Synonyms: angioma; chorangioma; chorangiomas; hemangiomas
Parent terms: is a cell type benign neoplasm; is a cardiovascular organ benign neoplasm; is a Vascular Tissue Neoplasms
Child terms with annotated genes: Cowden syndrome 1 (1); Sturge-Weber syndrome (2); capillary hemangioma (3); cavernous hemangioma (4); central nervous system hemangioma (4)
Evidence codes: IEA electronic annotation

Associated genes (2):
- VPS73 (putative sugar transporter): marker via orthology, IEA based on SLC2A1 (Hsa)
- VVS1 (Vvs1p): marker via orthology, IEA based on SLC2A1 (Hsa)

Further genes annotated to more specific terms (7):
GPA1, SPS1, CDC42, GPA2, GCN2, STE11, TEP1
